Organism: Homo sapiens
Source: Enrichr library Rummagene transcription factors
Set type: gene sets mined from supplementary tables of open-access papers
Resource: https://rummagene.com/

Genes (83):
- RNPEPL1 (arginyl aminopeptidase like 1)
- CCDC86 (coiled-coil domain containing 86)
- PLEKHA6 (pleckstrin homology domain containing A6)
- HPCAL1 (hippocalcin like 1)
- MAP2K3 (mitogen-activated protein kinase kinase 3)
- SHISAL1 (shisa like 1)
- PPL (periplakin)
- USP2 (ubiquitin specific peptidase 2)
- POR (cytochrome p450 oxidoreductase)
- SEMA3B (semaphorin 3B)
- MVK (mevalonate kinase)
- PRKCSH (PRKCSH beta subunit of glucosidase II)
- CAMKK1 (calcium/calmodulin dependent protein kinase kinase 1)
- ENTPD6 (ectonucleoside triphosphate diphosphohydrolase 6)
- TMEM205 (transmembrane protein 205)
- KRT18 (keratin 18)
- PPP2R2C (protein phosphatase 2 regulatory subunit Bgamma)
- QSOX1 (quiescin sulfhydryl oxidase 1)
- EXOC3 (exocyst complex component 3)
- DGKA (diacylglycerol kinase alpha)
- BCAR3 (BCAR3 adaptor protein, NSP family member)
- AUP1 (AUP1 lipid droplet regulating VLDL assembly factor)
- SLC25A23 (solute carrier family 25 member 23)
- NOP16 (NOP16 nucleolar protein)
- ITGB4 (integrin subunit beta 4)
- SEC61A1 (SEC61 translocon subunit alpha 1)
- CYB561 (cytochrome b561)
- GALE (UDP-galactose-4-epimerase)
- CARS1 (cysteinyl-tRNA synthetase 1)
- INF2 (inverted formin 2)
- PTGES2 (prostaglandin E synthase 2)
- NCLN (nicalin)
- CDKN1A (cyclin dependent kinase inhibitor 1A)
- SLC6A9 (solute carrier family 6 member 9)
- CTSD (cathepsin D)
- ZNF185 (zinc finger protein 185 with LIM domain)
- PLP2 (proteolipid protein 2)
- SFXN3 (sideroflexin 3)
- MYO15B (myosin XVB)
- TIMM44 (translocase of inner mitochondrial membrane 44)
- THBD (thrombomodulin)
- WFS1 (wolframin ER transmembrane glycoprotein)
- GOT2 (glutamic-oxaloacetic transaminase 2)
- CD9 (CD9 molecule)
- ITGB5 (integrin subunit beta 5)
- P4HB (prolyl 4-hydroxylase subunit beta)
- COQ9 (coenzyme Q9)
- ALAS1 (5'-aminolevulinate synthase 1)
- GPRC5C (G protein-coupled receptor class C group 5 member C)
- CCDC88B (coiled-coil and HOOK domain protein 88B)
- TRIM47 (tripartite motif containing 47)
- SLC1A4 (solute carrier family 1 member 4)
- PC (pyruvate carboxylase)
- ENO2 (enolase 2)
- SERPINB1 (serpin family B member 1)
- HR (HR lysine demethylase and nuclear receptor corepressor)
- PDE2A (phosphodiesterase 2A)
- TMEM214 (transmembrane protein 214)
- SLC12A4 (solute carrier family 12 member 4)
- AXL (AXL receptor tyrosine kinase)
- FLNA (filamin A)
- PRR15 (proline rich 15)
- EEF2K (eukaryotic elongation factor 2 kinase)
- PLA2G15 (phospholipase A2 group XV)
- NGEF (neuronal guanine nucleotide exchange factor)
- FHL2 (four and a half LIM domains 2)
- ADAM15 (ADAM metallopeptidase domain 15)
- SNAI1 (snail family transcriptional repressor 1)
- CLTB (clathrin light chain B)
- KRT81 (keratin 81)
- CLCN7 (Cl-/H+ antiporter 7)
- TSPAN15 (tetraspanin 15)
- RETREG2 (reticulophagy regulator family member 2)
- PREB (prolactin regulatory element binding)
- SLC75A1 (solute carrier family 75 member 1)
- CSRP1 (cysteine and glycine rich protein 1)
- SLC48A1 (solute carrier family 48 member 1)
- MAP3K14 (mitogen-activated protein kinase kinase kinase 14)
- PCYT2 (phosphate cytidylyltransferase 2, ethanolamine)
- S100A16 (S100 calcium binding protein A16)
- PTDSS2 (phosphatidylserine synthase 2)
- LOXL1 (lysyl oxidase like 1)
- GPR153 (G protein-coupled receptor 153)

Gene list: PMC10130768-LSA-2023-01950 TableS5.xlsx-Genes Repressed In Primary PCa-BAZ2A-TAM Repressed In BAZ2A KDM1A High Primary PCa BAZ2A
Study: PMC10130768
